Relations of Homo sapiens SNORA41 in curated interaction databases, through Pathway Commons

SNORA41 interacts with FBXO6 (BioGRID) [PMID 22268729].